Phenotype: Six lumbar vertebrae
Species: Homo sapiens
Database: Human Phenotype Ontology gene annotations
Identifier: HP:0008416
Parent terms: is a Supernumerary vertebrae

Genes with this phenotype in their diseases (2):
- GPC3 (glypican 3): Simpson-Golabi-Behmel syndrome type 1 (OMIM:312870, 2/6)
- GDF11 (growth differentiation factor 11): vertebral hypersegmentation and orofacial anomalies (OMIM:619122, 3/6)
